# palmitoyltransferase complex

Organism: Macaca mulatta
Source: Gene Ontology annotations
Aspect: cellular component
Evidence codes: IBA biological aspect of ancestor; IEA electronic annotation

A protein complex with palmitoyltransferase activity.

Genes annotated directly (3):
- GOLGA7 (golgin A7): part of, IBA
- GOLGA7B (golgin A7 family member B): part of, IBA
- ZDHHC9 (zinc finger DHHC-type palmitoyltransferase 9): part of, IEA

Further genes annotated to more specific terms (8):
A0A5F8AIJ6 ORMDL1 ORMDL2 ORMDL3 SPTLC1 SPTLC2 SPTLC3 SPTSSA

Identifier: GO:0002178
Parent terms: is a transferase complex
Child terms with annotated genes: serine palmitoyltransferase complex (8)
